Organism: Homo sapiens
Source: ChEA3 tissue library, liver
Content: genes co-expressed with the factor in samples of this tissue

Co-expressed genes (300):
NCAPG2 KIF20A KIF23 ECT2 SHCBP1 RACGAP1 CEP55 PRR11 NCAPD2 KIF2C RRM1 RFWD3 PRC1 PHF19 DEPDC1 ANLN ARHGAP11A NUP205 SPDL1 FANCI CIP2A MELK ZWILCH CHRM4 NDC1
STIL TPX2 MCM2 RP11-564D11.3 FEN1 KIF4A GTF3C4 CKAP5 CIT NCAPH TOP2A LMNB1 CDCA4 SSRP1 NUP188 TRIP13 BUB1B GMPS MCM6 DTL PSMD2 DNMT1 CDK1 CHEK1 GTSE1
MSH2 CKAP2L CDCA2 DIAPH3 CDC6 RAD51AP1 PKM DDIAS RPSA CSE1L KIF14 EEF1G EIF4H ASF1B TICRR INCENP AP2B1 ZWINT CAMSAP1 UHRF1 CLSPN POLA2 HASPIN RGS20 KIF11
EXO1 LMNB2 FOXM1 NCAPD3 MCM7 CDC45 RP11-989E6.13 FIGNL1 ARHGAP23 NEK2 IPO7 CDCA5 SKA3 SMC4 RAN CDC25A NUP93 KNSTRN WDR76 LRP8 MKI67 EPRS1 RRM2 SLC7A1 TOPBP1
NCR3LG1 STRIP2 FLNA CHAF1A MCM4 CENPI CDCA8 GART ERCC6L NCS1 EEF1A1 NRIP3 TUBB NUDT21 ABCF2 PRKDC CCT5 TSR1 SF3B3 SMC2 DDX21 MCM3 KPNB1 PSMC3IP XPO1
SMC1A CCT8 POP1 KIFC1 PRKCI HNRNPK NEMP1 NSD2 MTHFD2 OXCT1 MICB TCF19 RPLP0 TUBA1B SUPT16H POLA1 NDC80 GINS4 DYNC1H1 ICE1 CCNE2 E2F3 HNRNPR RP11-381E24.1 FOXE1
DHX9 SNRNP200 ASPM USP1 FANCB LIN9 AC243687.1 EFTUD2 BUB1 RAD51 HJURP BRCA1 BAZ1B TNPO1 FBXO45 E2F8 FGF2 NUF2 HMMR PDCL YBX1 SET PLK4 KIF18A POLD3
EIF4G2 ORC1 CCT6A RAD21 TTF2 DLGAP5 TEAD1 KIF18B RIBC2 KHDRBS1 SGO2 AURKA RFC5 HMGA1 WDHD1 CENPF NUSAP1 MYBL2 KIF24 PBK CDC7 MTFR2 GPSM2 BRIP1 ULBP1
RP11-73M18.2 CKAP2 EZH2 UCK2 DCLRE1B NPM1 NUP160 CCNB2 NETO2 GINS3 RNF182 BBS7 TFDP1 CENPK GJC1 MYOF QSOX2 KNTC1 CCNB1 CENPA ICMT DEK TK1 MTA2 NIBAN2
RFC4 UBE3C RPL6 CALHM3 IQGAP3 ADCY3 EEF2 NUCLEOLIN SENP1 LUZP1 SLC71A2 GEMIN5 RAD54L RCOR1 RAD18 YWHAG UBA2 CBL PLCB3 RPL7A KPNA2 CHAF1B ARL14EPL CHD3 ABL1
TTK KIF20B DPF1 PLK1 DHX8 SERBP1 AUNIP SNX18P7 SCRN1 HNRNPUL1 ODAD2 IFNE STIP1 ANP32E TTL DNAJC9 RFC3 TRAIP IGF2BP3 KIAA1549 CCT7 BIRC5 CDC25C RECQL CENPO
FUBP1 NPM1P9 GOLGA8UP COTL1 SYNCRIP EYA4 TARS1 CCT4 SART3 MYO10 IPO9 OSBPL3 NCAPG NCEH1 GINS2 MASTL RNF145 PARPBP FOSL1 LRFN4 CDT1 GPR156 TIMELESS XRCC6 CDC20

Transcription factor: E2F7 (E2F transcription factor 7)
